Organism: Homo sapiens
Source: Harmonizome dataset HMDB Metabolites of Enzymes
Set type: metabolite
Association: protein-metabolite associations by manual literature curation
Measurement: association by literature curation

Genes (34):
P4HB, MOGAT3, PNPLA4, PLB1, LIPA, CPT2, LIPC, APOA4, PNPLA3, DGAT1, APOA5, MOGAT2, MGLL, CETP, SLC27A1, CD36, LPL, MOGAT1, LIPG, MTTP, PNLIPRP2, DGAT2, PNLIPRP1, CPT1B, APOC3,
APOA1, CEL, LIPF, APOB, PNLIP, CPT1A, CES1, APOE, LIPE

Set: TG(18:1(9Z)/22:5(4Z,7Z,10Z,13Z,16Z)/20:3n6)
Link: http://www.hmdb.ca/metabolites/HMDB50149
